Organism: Homo sapiens
Source: ChEA3 tissue library, colon
Content: genes co-expressed with the factor in samples of this tissue

Co-expressed genes (300):
CCDC7, TTC33, PIBF1, MFSD8, RAB4B-EGLN2, ATF1, GTF2E1, SPRTN, VCPKMT, LNP1, RP11-244H3.4, RP11-849H4.2, CCNT2, RAD51B, ZNF232, ZNF226, TBC1D31, TMEM60, ANAPC10, AC241585.1, H4C5, OSGEPL1, RP1-34B20.21, AC004980.7, OXNAD1,
CAAP1, TMLHE, SOCS4, ARID4B, INTS4, RETREG3, H2BC18, H2BC7, TTC17, CAMTA1, ABCC11, METTL15, POMK, RIT1, TENT2, RSBN1L, NDUFC2-KCTD14, ATXN1, ETFRF1, CDKAL1, ATP7A, EXOSC3, RP11-196G11.1, PSTK, SPIDR,
ATP5PF, AC006486.9, ECD, NPHP3-ACAD11, GANC, TSLIG1, SLC38A6, ORC3, LINS1, PTPDC1, NAA16, C1orf52, FRG1HP, CDADC1, H2AC19, TIMM8A, STX8, FSAF1, RP11-561C5.4, ZNF767P, GRHL2, DR1, MRFAP1L1, AL358852.1, C14orf119,
PPP1R2, CCDC159, ADGRF3, CWC22, SFXN5, H4C15, PDCL3, GARIN5A, RP11-474G23.1, OTUB1, ZSCAN16, MSL2, ABHD13, MRPL46, EMC4, CTC-487M23.8, DDX20, COX6C, FPGT, PPP1R7, LLPH, RP11-449H3.3, TMEM69, SLC29A3, RP11-77K12.1,
DMAC1, CDPF1, RP11-1134I14.2, METTL14, ZNF507, POP4, POLR2I, SARNP, DOP1A, JSRP1, DCUN1D1, BFAR, SDAD1, TMSB4XP4, ZNG1F, LONRF3, STAM2, ZFP64, DTNBP1, TMED5, RNPC3, ISCA1, MTERF1, PEX14, ATP6AP1,
MRPL36, MED7, TRIP4, GMCL1, DYNLRB1, SLC25A53, TMEM187, PMS2P1, SYNJ2BP-COX16, ARL6IP6, NR2C1, TMEM258, APBA3, PSMD10, MPV17, RP11-371E8.4, MIX23, GATB, C10orf95, IQSEC2, PIAS1, BRME1, RP11-977G19.10, H4C8, TPM3,
DNAJC19, ERCC8, SYAP1, C14orf93, SDHAF4, RP11-20I23.3, FERRY3, L3HYPDH, SLC25A15, ZNF687, OST4, ANKMY1, HIKESHI, PBDC1, ZNF606, TUBGCP5, OGFOD1, MCTS1, PIN1, ASCC1, H3C8, EFCAB11, GDF9, ATP23, FARS2,
DFFB, PKN2, POLR2K, ZNF747, RP4-613B23.5, RBX1, SBDSP1, C2orf76, LSM6, SUGT1, BOLA3, C1orf50, PCTP, PIGF, PMF1-BGLAP, H2BC4, MAT2B, WASH3P, POU2F1, BLOC1S4, PRSS3, LRRC24, RPS26, F8A3, MTLN,
BTD, ZNF595, RP11-475E11.9, TBCK, RP11-446E24.4, C1D, SPA17, BBS1, SRP54-AS1, NDUFA7, ZNF691, NDUFB1, CYTH1, DUS4L, MORN2, MCEE, NRF1, ARB2A, GPATCH2L, GSS, ATAT1, TRMT2B, C1orf210, SLC35E2A, UFM1,
ST7L, HAUS2, RNF146, SH3BGRL3, NOL7, CHMP6, GJB7, C1orf74, SAP30, DPY19L2P3, C19orf67, AK8, ADRM1, CHMP4A, COMMD7, POLE2, RP11-255H23.2, COPS5, OSGIN1, TMEM143, HOXA3, CHCHD5, MARCHF3, FXYD5, AC104532.2,
AIFM2, DCAF6, SUB1, GOLGA7, NUDT16L2P, TTLL4, GALT, CHCHD3, PHOSPHO2, ELOC, RPH3AL, C19orf53, RP5-874C20.8, TMEM183A, TCHP, ZNHIT6, PLPP6, RP11-26J3.4, STX5, TIGD2, MANSC1, OGDH, UBE2L5, NIF3L1, GTPBP8,
CARINH, COA4, UBE2L3, ZNF346, RAB7A, YIPF5, DCAKD, EIF2B1, IFT74, MTHFD2L, TMEM230, RP11-497H16.7, TMEM134, HAUS7, PEX16, OARD1, NUPR1, RBIS, RP11-80H5.5, RPS27L, NDUFA3, CCL15-CCL14, HDAC2, CMC4, ATP5MJ

Transcription factor: ZNF586 (zinc finger protein 586)
